# ARID3B (AT-rich interaction domain 3B)

Organism: Homo sapiens
Source: DoRothEA, low-confidence levels D and E
Confidence scale: A (highest, curated) to E (lowest, predicted from motifs or co-expression)

Confidence E, positive mode of regulation (788):
ABCA10, ABCA13, ABCA7, ABCC9, ABCF3, ABHD16A, ACAA1, ACAP1, ACIN1, ACTB, ACTL7A, ACTR10, ACTR3C, ADCY6, ADGRD1, ADGRE2, ADGRF5, AEN, AFAP1L2, AFDN, AFTPH, AKAP17A, AKT2, ALMS1, ANKLE1,
ANKMY1, ANKRD13D, ANKRD52, ANKZF1, ANO4, AP1G2, API5, APOH, ARFIP2, ARHGAP12, ARHGAP27, ARHGAP45, ARHGEF1, ARHGEF16, ARID3A, ARPP21, ARRDC1, ASB3, ATF6B, ATF7IP2, ATG16L1, ATG16L2, ATG4B, ATG4D, ATG7,
ATOSB, ATP11B, ATP12A, ATP13A1, ATP2A3, ATP5MF, ATP5MF-PTCD1, ATP6V0A1, ATP6V1E1, ATXN10, ATXN2L, ATXN7, B3GLCT, BAK1, BATF2, BAZ2A, BCAS3, BCAS4, BCL2L1, BHLHE22, BLTP1, BOK, BRD9, BRF1, BRIP1,
BRWD1, BST1, BTBD10, BZW2, C1orf162, C1orf198, C2CD2L, C3orf62, CA1, CABYR, CAPN11, CAPN15, CAPN9, CAPZA2, CASP10, CATSPERE, CATSPERH, CCDC116, CCDC120, CCDC172, CCDC66, CCDC7, CCDC80, CCDC88B, CCDC88C,
CCNB1IP1, CCNL2, CCR9, CDADC1, CDCA7L, CDK11A, CDK19, CELSR3, CENPC, CEP164, CEP170, CEP250, CHCHD3, CHD1, CHI3L1, CHKB-CPT1B, CHMP7, CLEC17A, CLEC7A, CLINT1, CLK2, CLK3, CLN8, CMTR2, CNNM1,
CNNM4, CNOT11, CNTN1, CNTN2, CNTN3, CNTRL, COL10A1, COPS4, COPS5, CPA5, CRAMP1, CREB5, CRTC2, CSN1S1, CST8, CT83, CTC1, CTSS, CUL9, CXXC1, CYBB, CYLD, CYP2D6, CYTH1, CYTH2,
DAGLB, DCAF15, DCST2, DCTN6, DDTL, DDX6, DEF6, DEFB112, DEFB131A, DENND1C, DENND5B, DGKA, DGKD, DGKQ, DHRS1, DHX32, DIAPH1, DIAPH3, DIDO1, DLGAP3, DNAH8, DNM2, DNMT3A, DOCK2, DORIP1,
DOT1L, DPH1, DPP8, DTNA, DTX2, EDA, EFCAB5, ELAC2, ELF4, ELP4, EMC2, ENTPD6, ENTPD8, EPHA1, EPHA10, EPS15L1, ERCC4, ERICH6, ESD, EVI2A, EXD1, EZH2, FAAH, FAH, FAM107B,
FAM110A, FAM131A, FAM149A, FAM149B1, FAM193B, FAM219A, FAM229A, FAM240A, FANCC, FANCM, FAT1, FBRS, FBRSL1, FBXO38, FBXO46, FCHO2, FCHSD1, FEZ1, FGL1, FHIP2B, FITM2, FOCAD, FRMD4A, FYRD1, FZR1,
GABRA1, GABRB3, GAK, GARS1, GBA2, GBP7, GCSAM, GFM1, GGA1, GGA2, GGA3, GIGYF1, GLI2, GLS, GMIP, GOLGA8H, GOLGA8J, GOLGA8M, GOLGA8N, GPAT4, GPR108, GPS2, GRIA1, GRID2IP, GRIK1,
GRIPAP1, GRK2, GSDMB, GSDME, GTF3C2, GTPBP1, GTPBP2, GTPBP3, GYG1, HCN3, HDAC10, HDAC3, HDAC6, HEATR5A, HECTD3, HES2, HEXB, HFE, HGS, HIC2, HIP1R, HLA-DRB1, HLA-DRB5, HLA-E, HMGCS2,
HOMER3, HOOK2, HSD17B12, HSH2D, HTATSF1, HTR3E, HYAL1, HYI, HYPK, IAPP, IDUA, IFI16, IFNLR1, IFT20, IKZF3, IL21, IL2RG, ING5, INPPL1, IRGQ, IRX4, ISG20, IST1, ITGB7, ITLN2,
IZUMO1, JARID2, KATNAL1, KDM1A, KDM2A, KDM4B, KDM5C, KHNYN, KIAA0319L, KIAA1217, KIF21B, KIFBP, KIFC2, KIR2DS4, KLB, KLF14, KLF7, KLHL2, KLHL41, KMT2A, KMT2B, KMT5C, KRTAP6-3, LARGE1, LAT,
LCA5L, LDB1, LDLRAD4, LEMD2, LENG8, LGALS8, LIPI, LLGL2, LMAN2L, LMBR1L, LONRF1, LPAR2, LPIN3, LRCH4, LRRC56, LRRC70, LRTM3, LTO1, LVRN, LYG2, LYPLA2, LYZL2, MACF1, MADD, MAEA,
MAFK, MAGEA9B, MAP3K2, MAP3K9, MAP4K2, MAPK13, MAPK8IP3, MAPKAP1, MAPRE2, MARK2, MARK3, MAST3, MATCAP2, MAU2, MBNL1, MCM7, MCTP1, MECP2, MED15, MEIOB, MEN1, MFSD8, MICAL1, MIGA2, MINK1,
MIOX, MIR1915HG, MISP3, MKNK1, MLLT10, MN1, MNMIP1, MNT, MOGS, MPIG6B, MPP2, MRFAP1, MRNIP, MRO, MROH1, MRPS28, MSH5, MST1R, MSTN, MTCL1, MTG1, MTMR14, MTRNR2L4, MTTP, MVD,
MYH4, MYH8, MYO15A, MYO18A, MYO3B, MYO9B, MYOC, NAALADL2, NADSYN1, NANS, NBEAL2, NCAPG2, NCBP3, NCOA1, NDUFA5, NEK8, NFATC2IP, NGLY1, NHLRC1, NIPAL1, NKTR, NMD3, NOP56, NPAT, NPC1L1,
NPIPB4, NPIPB5, NPTN, NPVF, NR5A2, NSD2, NUP188, OGDH, OGN, OLA1, OR10A6, OR1D2, OR2T8, OR4B1, OR4D11, OR51Q1, OR56A4, OR5H1, OR5H15, OR5V1, OR6K2, OR6P1, OR7C2, OR8H3, OR8K5,
OR8S1, OSBPL1A, OSBPL2, OSBPL9, PABIR1, PABPC5, PABPN1, PACRGL, PAIP1, PAK4, PAPSS1, PARK7, PASK, PATJ, PAX5, PCDHA13, PCDHGB5, PCF11, PCGF3, PCM1, PCMT1, PCNX4, PCOTH, PCYT1B, PDHB,
PDZRN4, PFDN1, PFDN4, PFKFB4, PGAP6, PGPEP1, PHETA1, PHF1, PHF12, PHF20L1, PHF8, PHIP, PHKA2, PHRF1, PIGA, PIK3CD, PIP4P1, PITPNM1, PLAC8, PLAG1, PLCB3, PLEKHA5, PLEKHJ1, PLS3, PLXNA3,
PNN, POFUT2, POGZ, POLA2, POLD4, POT1, POU5F1, PPFIBP1, PPFIBP2, PPIG, PPIL2, PPP1R13B, PPP1R13L, PPP1R8, PPP2R2D, PPP2R3A, PPP2R5C, PPP4R3B, PPP6R1, PPP6R3, PRAMEF4, PRAMEF9, PRDM1, PRELID3A, PRICKLE3,
PRKACB, PRKD2, PRR14, PRR23B, PRR5L, PSD4, PTPN3, PWP1, PWWP2A, PXN, PZP, QPCTL, QPRT, RAB30, RAB4B, RAD9A, RAET1E, RAF1, RALGDS, RANBP17, RANBP9, RAP1GAP2, RAPGEF1, RASA2, RBFOX1,
RBFOX2, RBM33, RCE1, RDH13, REC8, REEP4, RERG, RETREG3, REXO1, RFPL4A, RFX1, RFX3, RGS12, RHBDF2, RHOF, RHOXF1, RIMS1, RMC1, RNF139, RNF166, RNF17, RNF183, RNF212B, RNF220, RNF44,
RPA4, RPL22, RPL39, RPP25, RPS6KA1, RPS6KB2, RRAGB, RRH, RRN3, RRP36, RS1, RSL24D1, RSPH4A, RUBCN, SAFB, SAMD10, SART3, SBDS, SBF2, SCAF4, SCOC, SDHD, SEC11C, SEC61A2, SELE,
SEMA4D, SEMA4G, SEPTIN7, SETD5, SETDB2, SFI1, SFXN3, SGF29, SGSM2, SH2D3A, SIGLEC10, SIN3A, SIN3B, SIPA1L1, SIRAL1, SIRT7, SKP1, SLA2, SLC11A2, SLC12A6, SLC1A6, SLC22A10, SLC22A5, SLC25A37, SLC26A6,
SLC29A2, SLC37A1, SLC45A4, SLC4A8, SLC52A1, SLCO1B3, SLF2, SLFN13, SMARCAD1, SMARCD1, SMC1B, SMIM14, SMPD2, SNRPB2, SNX15, SNX2, SPAG9, SPATA3, SPATC1L, SPCS2, SPG11, SRC, SRFBP1, SRRM2, SSH3,
SSPN, STAT5B, STK25, STRN4, STX3, STXBP2, STXBP5, SUCLA2, SUPT5H, SVIL, SYMPK, SYNE1, SYNE2, SYTL1, SYTL4, SYVN1, TAAR1, TAFA2, TANC2, TANGO2, TAOK3, TAPT1, TAS2R3, TBC1D20, TCF3,
TENT4A, TEPSIN, TESK2, TFAP2D, TFDP2, TFEC, TG, THBS2, THNSL1, TLE3, TMEM134, TMEM163, TMEM179, TMEM181, TMEM184A, TMEM221, TMEM232, TMEM236, TMEM26, TMEM41B, TMEM63A, TMEM63B, TNFRSF25, TNK2, TNRC6A,
TOP6BL, TOR2A, TPD52, TPH2, TPK1, TPRN, TRABD, TRAF3IP3, TRAF4, TRIM11, TRIM22, TRIM3, TRIM41, TRIM6, TRIM72, TRIP4, TRMU, TRPC4AP, TRRAP, TSEN54, TSHB, TTC1, TTC13, TTC31, TTLL10,
TTLL4, TUBGCP6, TUFT1, TUT4, TYK2, U2AF1, UBAP1L, UBE2V2, UBR2, ULK3, UNC119B, UPF1, UPF2, URGCP, USP3, USP33, USP40, USP47, USP53, UTP14A, VAPA, VILL, VPS37B, VPS53, VWA3A,
WDR27, WDR37, WDR5, WRAP73, XPOT, YIPF4, ZBTB17, ZBTB40, ZBTB43, ZBTB48, ZBTB5, ZC4H2, ZDHHC15, ZDHHC18, ZDHHC23, ZFAND2B, ZFC3H1, ZFYVE27, ZFYVE28, ZGPAT, ZNF101, ZNF232, ZNF273, ZNF276, ZNF282,
ZNF296, ZNF316, ZNF385A, ZNF404, ZNF439, ZNF541, ZNF554, ZNF556, ZNF658, ZNF687, ZNF707, ZSWIM8, ZZEF1
